microRNA set: metanephric glomerulus development
Species: Mus musculus
Database: miEAA, miRPathDB GO Biological process mature

microRNAs (1):
- mmu-miR-1949
